# PD183355

Organism: Homo sapiens
Source: Probes & Drugs

Targets (5):
- PRKCD (protein kinase C delta): biochemical pActivity 6.66
- PRKCE (protein kinase C epsilon): biochemical pActivity 6.29
- PRKCG (protein kinase C gamma): biochemical pActivity 5.28
- PRKCH (protein kinase C eta): biochemical pActivity 6.84
- PRKCQ (protein kinase C theta): biochemical pActivity 6.54
